# acetylgalactosaminyltransferase activity (GO:0008376)

Organism: Caenorhabditis elegans
Source: WormEnrichr library Coexpression Predicted GO Molecular Function 2018
Set type: genes predicted for the term from their co-expression with genes already linked to it

Genes (200):
abch-1, abcx-1, acr-10, acr-11, acr-14, acr-15, acr-7, acr-8, agxt-1, aptf-1, aqp-12, aqp-4, asd-2, atf-4, atf-8, atgp-1, B0198.3, B0310.1, bbs-1, bbs-4, bbs-5, bre-1, bro-1, bus-17, bus-2,
bus-22, bus-4, bus-8, C05C8.7, C09D4.1, C09F5.3, C26B9.5, C26D10.4, C30A5.10, C47F8.3, C47F8.5, cdf-2, cdkl-1, ceh-22, ceh-31, ceh-34, ces-1, cest-16, cest-17, cka-2, clhm-1, cup-4, D2063.1, dac-1, daf-19,
dep-1, dhhc-11, dhs-21, dma-1, dsc-1, dtmk-1, dyf-18, E03H4.3, eat-2, eat-5, egl-38, erd-2.1, exc-7, F11E6.8, F13D11.4, F14B6.4, F25E2.3, F26E4.3, F41E7.2, F48F7.3, F49E12.10, F59F5.3, fax-1, fut-8, galt-1,
glct-3, glr-8, gpa-17, grd-2, gst-20, hda-11, hgo-1, his-41, hlh-15, hlh-6, ift-74, inx-12, inx-13, inx-15, inx-17, inx-18, jkk-1, jun-1, K02G10.5, kin-29, kvs-5, lagr-1, lev-1, lgc-20, lgc-23,
lgc-25, lgc-27, lgc-28, lgc-34, lgc-43, lgc-44, lim-4, lin-31, lin-44, lipl-6, mboa-1, mdl-1, mig-1, mig-17, mps-2, nas-39, nhr-23, nhr-258, nhr-8, nhx-1, nhx-9, nipi-4, nstp-3, nstp-8, ocr-4,
osm-5, peb-1, pfut-1, pha-2, phy-4, plpp-1.2, pst-1, pst-2, ptb-1, qdpr-1, R05G6.5, R07B7.9, R12A1.3, rga-2, ric-19, rrc-1, scpl-3, sfrp-1, shk-1, shw-1, soc-2, str-135, str-173, str-94, strm-1,
sulp-8, sup-9, syd-9, sym-2, T04G9.4, T05A7.11, T06A4.1, T06C12.12, T09E11.10, T09E11.12, T09F5.1, T15D6.5, tag-343, tap-1, tba-6, ttr-52, ttx-1, twf-2, twk-35, ugt-33, ugt-5, ugt-50, ugt-56, ugt-57, ugt-59,
unc-105, unc-115, unc-14, unc-3, unc-30, unc-38, unc-49, unc-53, unc-8, unc-86, unc-98, vps-25, W02B12.1, W03F9.4, W04G5.5, W08G11.5, W09D10.5, wdr-60, xbx-1, Y18H1A.9, Y38C1AB.1, Y71F9AR.2, Y9C9A.5, ZC443.1, zipt-16
